GO term: triacylglycerol lipase activity
Species: Saccharomyces cerevisiae S288C
Database: Gene Ontology annotations
Description: Catalysis of the reaction: a triacylglycerol + H2O = a diacylglycerol + a fatty acid + H+.
Identifier: GO:0004806
Synonyms: TAG activity; triglyceride lipase activity
Parent terms: is a lipase activity; is a carboxylic ester hydrolase activity
Aspect: molecular function
Evidence codes: IBA biological aspect of ancestor; IDA direct assay; IEA electronic annotation; IGI genetic interaction; IMP mutant phenotype

Genes annotated directly (12):
- ATG15 (triglyceride lipase ATG15): enables, IEA
- AYR1 (acylglycerone-phosphate reductase): enables, IDA PMID:24187129; IGI with TGL4 PMID:24187129; IGI with TGL3 PMID:24187129; IGI with TGL5 PMID:24187129; 3 more
- IMO32 (Imo32p): enables, IDA (part of lipid metabolic process) PMID:28465236; IMP (part of lipid metabolic process) PMID:28465236
- LDH1 (triacylglycerol lipase): enables, IDA PMID:21478434; IEA
- LIH1 (putative lipase): enables, IEA
- LPX1 (triglyceride lipase): enables, IDA PMID:24187129; IBA
- MGL2 (putative carboxylic ester hydrolase): enables, IDA PMID:29225428
- TGL2 (triglyceride lipase): enables, IDA (part of triglyceride catabolic process; occurs in mitochondrion) PMID:19959834; IMP (part of triglyceride catabolic process; occurs in mitochondrion) PMID:19959834; IDA PMID:9544243; IMP PMID:9544243; 2 more
- TGL3 (bifunctional triglyceride lipase/lysophosphatidylethanolamine acyltransferase): enables, IDA PMID:12682047; IMP PMID:12682047; IEA
- TGL4 (triacylglycerol lipase): enables, IDA PMID:16135509; IMP PMID:16135509; IDA PMID:20332534; IMP PMID:20332534; 1 more
- TGL5 (triacylglycerol lipase): enables, IDA PMID:16135509; IMP PMID:16135509; IEA
- YPR147C (bifunctional triacylglycerol lipase/ester hydrolase): enables, IDA PMID:29491250; IEA
